Compound: PD226293
Species: Homo sapiens
Database: Probes & Drugs

Targets (5):
- AMPC: biochemical pActivity 4.0
- HPGD (15-hydroxyprostaglandin dehydrogenase): biochemical pActivity 4.5
- KDM4E (lysine demethylase 4E): biochemical pActivity 4.55
- MAPT (microtubule associated protein tau): biochemical pActivity 4.97
- TP53 (tumor protein p53): biochemical pActivity 7.6
